Organism: Homo sapiens
Source: Harmonizome dataset GAD Gene-Disease Associations
Set type: disease
Association: gene-disease associations curated from genetic association studies
Measurement: genetic association by data aggregation from genome-wide association and other genetic association studies

Genes (60):
- BHMT2 (betaine--homocysteine S-methyltransferase 2)
- MTRR (5-methyltetrahydrofolate-homocysteine methyltransferase reductase)
- MTHFS (methenyltetrahydrofolate synthetase)
- ATIC (5-aminoimidazole-4-carboxamide ribonucleotide formyltransferase/IMP cyclohydrolase)
- SLC19A1 (solute carrier family 19 member 1)
- NAT2 (N-acetyltransferase 2)
- MAT1A (methionine adenosyltransferase 1A)
- GAMT (guanidinoacetate N-methyltransferase)
- NOS3 (nitric oxide synthase 3)
- FOLR1 (folate receptor alpha)
- RFC1 (replication factor C subunit 1)
- TRDMT1 (tRNA aspartic acid methyltransferase 1)
- BHMT (betaine--homocysteine S-methyltransferase)
- TCN2 (transcobalamin 2)
- MAT2B (methionine adenosyltransferase 2 non-catalytic beta subunit)
- FOLH1 (folate hydrolase 1)
- SARDH (sarcosine dehydrogenase)
- FTCD (formimidoyltransferase cyclodeaminase)
- ALX1 (ALX homeobox 1)
- DNMT1 (DNA methyltransferase 1)
- MTHFD2 (methylenetetrahydrofolate dehydrogenase (NADP+ dependent) 2, methenyltetrahydrofolate cyclohydrolase)
- AMT (aminomethyltransferase)
- PRMT1 (protein arginine methyltransferase 1)
- PDGFRA (platelet derived growth factor receptor alpha)
- CUBN (cubilin)
- MTR (5-methyltetrahydrofolate-homocysteine methyltransferase)
- MAT2A (methionine adenosyltransferase 2A)
- GART (phosphoribosylglycinamide formyltransferase, phosphoribosylglycinamide synthetase, phosphoribosylaminoimidazole synthetase)
- MTHFD1 (methylenetetrahydrofolate dehydrogenase, cyclohydrolase and formyltetrahydrofolate synthetase 1)
- NNMT (nicotinamide N-methyltransferase)
- FOLR3 (folate receptor gamma)
- CBS (cystathionine beta-synthase)
- COQ3 (coenzyme Q3, methyltransferase)
- CTH (cystathionine gamma-lyase)
- MGMT (O-6-methylguanine-DNA methyltransferase)
- CREBBP (CREB binding lysine acetyltransferase)
- EP300 (EP300 lysine acetyltransferase)
- SHMT1 (serine hydroxymethyltransferase 1)
- ALDH1L1 (aldehyde dehydrogenase 1 family member L1)
- TYMS (thymidylate synthetase)
- RNMT (RNA guanine-7 methyltransferase)
- CITED2 (Cbp/p300 interacting transactivator with ED-rich tail 2)
- ICMT (isoprenylcysteine carboxyl methyltransferase)
- AHCY (adenosylhomocysteinase)
- PCMT1 (protein-L-isoaspartate (D-aspartate) O-methyltransferase)
- NOS1 (nitric oxide synthase 1)
- MTHFR (methylenetetrahydrofolate reductase)
- DHFR (dihydrofolate reductase)
- GNMT (glycine N-methyltransferase)
- NAT1 (N-acetyltransferase 1)
- FOLR2 (folate receptor beta)
- PRMT2 (protein arginine methyltransferase 2)
- PON1 (paraoxonase 1)
- FPGS (folylpolyglutamate synthase)
- AMD1 (adenosylmethionine decarboxylase 1)
- NOS2 (nitric oxide synthase 2)
- CARM1 (coactivator associated arginine methyltransferase 1)
- DNMT3A (DNA methyltransferase 3 alpha)
- GGH (gamma-glutamyl hydrolase)
- TFAP2A (transcription factor AP-2 alpha)

Gene list: spinal dysraphism
OMIM mapping confirmed by DO. [LS]. (Human Disease Ontology, DOID_1089)
